# Cpne1

Organism: Mus musculus
Source: miEAA, miRTarBase mature

microRNAs (3):
mmu-miR-3094-5p mmu-miR-574-5p mmu-miR-1199-5p
